microRNA set: regulation of histone H3-K4 methylation
Species: Homo sapiens
Database: miEAA, miRPathDB GO Biological process mature

microRNAs (6):
hsa-miR-150-3p hsa-miR-200a-3p hsa-miR-200b-3p hsa-miR-26a-5p hsa-miR-29b-3p hsa-miR-34a-3p
